Relations of Homo sapiens MCMDC2 in curated interaction databases, through Pathway Commons

MCMDC2 interacts with ESR2 (BioGRID) [PMID 29509190]; LXN (IntAct/BioGRID) [PMID 32296183].